Transcription factor: PAX9 (paired box 9)
Species: Homo sapiens
Database: ChEA3 tissue library, other lower GI
Content: genes co-expressed with the factor in samples of this tissue

Co-expressed genes (300):
PAICSP4, TEX47, ZNF804B, TMPRSS11A, OR5P2, OR5E1P, PPP1R3A, RP11-424I3.1, SOX21, SOX2, LHX8, OR5P3, AP000857.2, DPPA2P1, OR5P4P, HNRNPCP6, GRHL3, MTND4LP9, IL1RAPL2, RPL18AP14, DUTP3, TEX15, ANKRD20A10P, TXNP5, CAPNS2,
RP11-292B8.2, IBSP, USP9YP28, FBN2, CTB-56J15.1, AGKP1, GPR87, RPS3AP42, LDHAL6DP, TATDN2P3, YWHAQP9, RP11-656G20.1, TBX5, VN1R76P, RP11-119H12.4, COL21A1, TP63, RBM17P3, OFD1P4Y, SLITRK6, RANP2, RP11-479F13.1, CAPNS1P1, PTPRZ1, OVCH2,
GPR139, NDUFB4P2, RBM17P2, GABRA1, OR52E7P, FAT3, RP11-777B9.5, NFU1P2, ST13P16, DMRTA2, DRD1, OXGR1, SDAD1P4, HINT2P1, IL1RAPL1, RP11-556O9.3, CFL1P7, DNAJA1P4, PSMA6P1, RAD51AP2, RP11-232D9.4, RARB, CDY4P, AC002127.2, SEPTIN14P12,
RP1-62D2.4, OR5P1P, RP11-777B9.1, NWD2, RP11-119H12.3, RP6-60B16.1, SCEL, ZNF385D, RP11-169K19.1, SGO1P1, RP11-160H12.3, CTC-830E23.1, NKX6-1, RP11-673D15.8, CTD-2530H12.5, AC005307.3, KRT4, TBX18, SERPINE4P, EIF4A1P12, SNX2P2, LUZP2, HNRNPA1P72, RP1-106C24.1, GOT2P1,
CADM2, FAT4, RP11-111A24.2, PDE5A, LRRTM3, CENPUP2, RPL17P19, FOXP2, RP11-342L8.2, AC019070.1, RP11-576C2.1, RP11-311B14.1, EFL1P1, ZMAT4, AC098592.7, CTD-2146O16.1, MAGEE2, MTND6P32, GFRA1, BMP15, STOX2, PKP1, ZNF285CP, LSM1P1, SLITRK5,
KIAA0408, NEUROD4, RP11-87N24.1, SH3GL3, RP11-209D20.2, ACTR6P1, AC133141.1, PSMA6P4, MTCYBP32, RP11-5N19.3, HS6ST2, HAPLN1, RP11-526I8.2, SEMA3C, ARPP21, CNTNAP4, SLC66A2P1, NRXN1, H1-6, NEK4P1, NDUFB11P1, RBMS3, RP11-491H9.3, ALK, RPL23AP33,
R3HDM2P1, GABRB2, RP11-762B21.5, SCN7A, ELF5, NEXMIF, DUTP2, SRY, RBM17P1, SNRPGP1, CTC-303L1.1, HIGD1AP17, FRMPD4, RP11-261B23.2, CNTNAP2, PCDH18, CTD-3018O17.6, PLAG1, FAM47A, PAX1, CDH26, AC021876.4, ZNF804A, HS3ST5, PEG3,
RPS15AP3, RP11-415D17.1, MEOX2, WDR49, KCNT2, HMGCLL1, PPP1R12A, RAB9B, RP11-618N24.1, GLYATL1P2, RP11-753G20.2, NUDT19P4, RP11-797J4.1, TMEFF2, RP11-395M19.1, EGFEM1P, RP11-459D20.1, RP11-484D4.3, SLC5A7, SHH, KCNH8, MDGA2, NPM1P8, RPE65, KCNQ5,
RALGPS2, RP11-17G11.1, CNMD, GOLGA8F, CDK6, NMTRQ-TTG12-1, RP13-395E19.4, CA10, TRPC6, CTD-2339M3.1, OGN, ACTR3BP4, HADHAP1, HAUS1P3, CNTNAP3B, MAPK10, NRK, SPARCL1, MTND1P6, GAPDHP55, PABPC1P7, FBN1, GPR22, ELAVL2, ASCL1,
MTCYBP2, RP11-1008M1.1, GYPB, LIFR, GRIK3, TAS2R31, AMELX, RP11-90E9.1, RP11-263K4.1, MEIS2, ZNF658, PDE1C, ANOS1, RP11-345E19.2, CNTN4, SIM2, IRS4, NTRK2, SSBP2, AGTR2, CACNB4, EYA1, RP11-269G24.8, PATE1, BACH2,
EPHA3, RP11-365D23.2, RNF11P2, HFM1, KITLG, RP11-381E24.4, BRCA2, RBM22P1, RP11-328J14.2, CTD-2566J3.2, PGAM1P9, RP3-425C14.6, DLG2, RASSF9, CISD1P1, ANXA1, RP5-1173P7.1, PPP4R4, GS1-165B14.2, TAS2R50, CCDC88A, OR10A3, ITGA8, EDIL3, DSCAM,
PKIA, PATE3, SACS, RP11-638L3.2, AC009474.1, TMEM178B, SAMTOR, SORCS3, TMSB4Y, CFAP47, JAKMIP2, RP11-211N8.6, BNC2, RP11-351O1.3, CTD-2560C21.1, TAS2R43, RPA2P1, CACYBPP1, ADGRL2, RPL21P109, NLGN1, CH17-164J11.1, HDAC1P1, CSMD1, GAS2
